Organism: Danio rerio
Source: miRecords validated targets

Validated targets (1):
- lft1 (lefty1): PMID 17761850

microRNA: miR-430
